Organism: Mus musculus
Source: miEAA, GO Annotations indirect mature

microRNAs (13):
- mmu-miR-3064-3p
- mmu-miR-10a-5p
- mmu-miR-3089-5p
- mmu-miR-3075-5p
- mmu-miR-804
- mmu-miR-10b-5p
- mmu-miR-706
- mmu-miR-1195
- mmu-miR-1199-5p
- mmu-miR-665-3p
- mmu-miR-3109-3p
- mmu-miR-5135
- mmu-miR-339-5p

microRNA set: alpha-glucosidase activity (GO:0090599)
